receptor localization to non-motile cilium
Gallus gallus, Gene Ontology annotations

A process in which a receptor is transported to, or maintained in, a location within a non-motile cilium.

Identifier: GO:0097500
Parent terms: is a protein localization to non-motile cilium; is a protein localization to ciliary membrane
Aspect: biological process
Evidence codes: IBA biological aspect of ancestor

Genes annotated directly (2):
- ARL13B (ADP ribosylation factor like GTPase 13B): involved in, IBA
- ARL13A (ADP ribosylation factor like GTPase 13A): involved in, IBA
